cyclic-GMP-AMP transmembrane import across plasma membrane (GO:0140361)
Mus musculus, miEAA, GO Annotations indirect mature

microRNAs (6):
mmu-miR-1964-5p, mmu-miR-466l-3p, mmu-miR-129-5p, mmu-miR-3470a, mmu-miR-3110-5p, mmu-miR-5125
